intracellular accumulation of glycerol
Saccharomyces cerevisiae S288C, Gene Ontology annotations

The accumulation of glycerol within a cell, for example by increased glycerol biosynthesis combined with decreased permeability of the cell membrane to glycerol, in response to the detection of a hyperosmotic environment.

Identifier: GO:0006973
Parent terms: is a cellular homeostasis; part of cellular hyperosmotic response
Aspect: biological process
Evidence codes: IMP mutant phenotype

Genes annotated directly (1):
- GPD1 (glycerol-3-phosphate dehydrogenase (NAD(+)) GPD1): involved in, IMP PMID:8196651
